procyanidin B2
Homo sapiens, Harmonizome dataset CTD Gene-Chemical Interactions

A proanthocyanidin consisting of two molecules of (-)-epicatechin joined by a bond between positions 4 and 8' in a beta-configuration. Procyanidin B2 can be found in Cinchona pubescens (Chinchona, in the rind, bark and cortex), in Cinnamomum verum (Ceylon cinnamon, in the rind, bark and cortex), in Crataegus monogyna (Common hawthorn, in the flower and blossom), in Uncaria guianensis (Cat's claw, in the root), in Vitis vinifera (Common grape vine, in the leaf), in Litchi chinensis (litchi, in the pericarp), in the apple, in Ecdysanthera utilis and in red wine. (Chemical Entities of Biological Interest Ontology, CHEBI_75632)

Link: http://ctdbase.org/detail.go?type=chem&acc=C479580
Set type: chemical
Association: gene-chemical associations by manual literature curation
Measurement: association by literature curation

Genes (16):
AGER, AKT1, ALB, BAX, CASP3, CASP9, CYCS, GSK3B, MAPK1, MAPK3, MFGE8, NPHS1, NPHS2, PRKCA, TOP2A, VEGFA
